# mRNA CDS binding

Organism: Caenorhabditis elegans
Source: Gene Ontology annotations
Aspect: molecular function
Evidence codes: IDA direct assay

Binding to an mRNA molecule coding sequence (CDS).

Genes annotated directly (1):
- lin-28 (Protein lin-28): enables, IDA PMID:25805859

Identifier: GO:1990715
Synonyms: mRNA coding region binding; mRNA coding sequence binding
Parent terms: is a mRNA binding
